Organism: Homo sapiens
Source: Rat Genome Database disease ontology annotations
Evidence codes: EXP inferred from experiment; IAGP association of genotype and phenotype

Genes annotated directly (2):
- SCN1A (sodium voltage-gated channel alpha subunit 1): EXP from CTD; IAGP from ClinVar; IAGP from OMIM; 21 more
- SCN1A-AS1 (SCN1A and SCN9A antisense RNA 1): IAGP from ClinVar PMID:25741868

Disease: generalized epilepsy with febrile seizures plus 2
A generalized epilepsy with febrile seizures plus that has material basis in heterozygous mutation in SCN1A on chromosome 2q24.3.
Identifier: DOID:0111294
Synonyms: GEFS+2; GEFS+, type 2; GEFSP2; generalised epilepsy with febrile seizures plus 2; generalised epilepsy with febrile seizures plus type 2; generalized epilepsy with febrile seizures plus, type 2
Parent terms: is a generalized epilepsy with febrile seizures plus
